# ankyrin binding

Organism: Rattus norvegicus
Source: Gene Ontology annotations
Aspect: molecular function
Evidence codes: IBA biological aspect of ancestor; IDA direct assay; IEA electronic annotation; IPI physical interaction; ISO sequence orthology; ISS sequence or structural similarity; TAS traceable author statement

Binding to ankyrin, a 200 kDa cytoskeletal protein that attaches other cytoskeletal proteins to integral membrane proteins.

Genes annotated directly (9):
- Atp1a1 (ATPase Na+/K+ transporting subunit alpha 1): enables, IPI with UniProtKB:P16157 PMID:8159688
- Cacna1d (calcium voltage-gated channel subunit alpha1 D): enables, IPI with UniProtKB:Q01484 PMID:21859974; IEA; ISO
- Cltc (clathrin heavy chain): enables, IDA PMID:10585476
- Flnc (filamin C): enables, IPI with Ank3 PMID:21223964; IEA; ISO
- Kcnj11 (potassium inwardly-rectifying channel, subfamily J, member 11): enables, IPI with UniProtKB:F1LM42 (occurs in heart) PMID:19805355; IEA; ISO
- Nrcam (neuronal cell adhesion molecule): enables, TAS PMID:8947556; ISS; ISO
- Plec (plectin): enables, IPI with Ank3 PMID:21223964; IBA; ISO
- Rhcg (Rh family, C glycoprotein): enables, ISS; ISO
- Scn5a (sodium voltage-gated channel alpha subunit 5): enables, IDA PMID:15579534; ISO

Genes annotated directly: enables, IEA; ISO (6):
- Cdh1 (cadherin 1)
- Ptprc (protein tyrosine phosphatase, receptor type, C)
- Rhbg (Rh family B glycoprotein)
- Sptb (spectrin, beta, erythrocytic)
- Sptbn1 (spectrin, beta, non-erythrocytic 1)
- Sptbn4 (spectrin, beta, non-erythrocytic 4)

Genes annotated directly: enables, ISO (7):
Kcnq2 Kctd6 Obscn Rhag Slc4a1 Slc8a1 Ttn

Identifier: GO:0030506
Parent terms: is a cytoskeletal protein binding
